neuron differentiation (GO:0030182)
Caenorhabditis elegans, WormEnrichr library GO Biological Process AutoRIF Predicted zscore

Set type: genes predicted for the term from their co-expression with genes already linked to it

Genes (200):
abts-3, acy-1, aex-3, agr-1, apl-1, arrd-4, ast-1, atgp-1, B0198.3, bam-2, bbs-8, bug-1, C02B10.3, C05E11.3, C14A11.2, C29H12.6, C35E7.4, C56G2.4, cah-2, ccb-1, cdh-9, cdka-1, ceh-20, ceh-31, ceh-6,
cest-19, cfi-1, che-12, che-2, che-3, cka-2, clip-1, cmk-1, cpna-5, ctbp-1, cutl-26, daf-19, daf-3, ddr-1, ddr-2, dep-1, dgk-1, DH11.5, dop-5, dsh-1, dyf-1, efn-2, egl-30, eri-12, exc-7,
exp-2, F07A5.4, F10E7.9, F11D5.1, F21C10.3, F25F8.1, F26F12.3, F28E10.1, F32B5.7, F33G12.6, F38B6.6, F42C5.9, F45E1.1, F47G4.4, F53C3.5, F54E4.3, F57A8.1, fmi-1, fmil-1, frm-3, ftt-2, gar-2, glc-3, glr-1, gogo-1,
gpa-7, gpr-158, grk-1, H01G02.3, H10E21.5, hlb-1, hlh-30, hst-3.2, inx-1, jac-1, jip-1, jmjd-3.1, jnk-1, K05F1.6, K09F5.6, kvs-2, lad-2, ldb-1, let-526, lgc-39, lge-1, lim-4, lin-11, lin-17, lin-59,
lntl-1, lrch-1, mab-20, madd-2, madd-4, magi-1, mapk-15, marc-5, max-1, mfsd-6, mig-10, miz-1, ncam-1, ncx-3, nep-21, nhr-1, nlr-1, nrx-1, osm-12, pag-3, pitp-1, plx-2, ptp-1, ptp-3, ptr-5,
ptrg-1, qui-1, rbf-1, rgs-1, rgs-6, rhgf-1, rig-1, rig-3, rrc-1, rsf-1, sad-1, sax-3, scd-1, set-19, shn-1, sipa-1, slo-1, sma-9, sol-1, spc-1, stn-1, sto-2, sup-12, sup-37, syd-1,
syd-2, syd-9, syg-1, syg-2, T13H5.1, T28D6.4, tag-180, tbc-16, toca-1, ttx-1, ttyh-1, twf-2, tyra-3, unc-1, unc-10, unc-115, unc-14, unc-18, unc-2, unc-3, unc-30, unc-36, unc-41, unc-43, unc-44,
unc-53, unc-6, unc-70, unc-73, unc-79, unc-80, unc-86, unc-9, vab-3, W03G11.4, W06H8.6, Y43F8C.3, Y54G2A.26, Y64G10A.7, Y67A10A.7, Y67D8C.9, Y73F8A.5, Y97E10AR.1, Y9C2UA.1, zag-1, zfh-2, zfp-1, zig-8, ZK265.7, ZK287.1
